# positive regulation of neuron projection arborization

Organism: Gallus gallus
Source: Gene Ontology annotations
Aspect: biological process
Evidence codes: IEA electronic annotation

Any process that activates or increases the frequency, rate or extent of the process in which the anatomical structures of a neuron projection are generated and organized into branches.

Genes annotated directly (2):
- FZD4 (frizzled class receptor 4): involved in, IEA
- MAP3K13 (mitogen-activated protein kinase kinase kinase 13): involved in, IEA

Identifier: GO:0150012
Synonyms: positive regulation of neurite arborization; positive regulation of neurite branching; positive regulation of neuron projection branching
Parent terms: is a positive regulation of cell projection organization; is a positive regulation of developmental process; is a regulation of neuron projection arborization
Regulates: positively regulates neuron projection arborization
